CCKBR (Homo sapiens): relations recorded in MSigDB transcription factor motif sets

CCKBR has its expression controlled by OR5I1; PTF1A; TCF3.